# RH-18

Organism: Homo sapiens
Source: Harmonizome dataset COSMIC Cell Line Gene CNV Profiles
Set type: cell line
Association: gene-cell line associations by copy number variation of gene across cell lines
Measurement: copy number variation by microarray

Human rhabdomyosarcoma cell line. (BRENDA Tissue and Enzyme Source Ontology, BTO_0005380)

High copy number (66):
- MIR4701 (microRNA 4701)
- DUSP6 (dual specificity phosphatase 6)
- ADCY6 (adenylate cyclase 6)
- SPMIP11 (sperm microtubule inner protein 11)
- LGR5 (leucine rich repeat containing G protein-coupled receptor 5)
- LYLDT1 (lysosomal-lipid droplet tether 1)
- KANSL2 (KAT8 regulatory NSL complex subunit 2)
- OR8S1 (olfactory receptor family 8 subfamily S member 1)
- SNORA2C (small nucleolar RNA, H/ACA box 2C)
- ANP32D (acidic nuclear phosphoprotein 32 family member D)
- SNORA2A (small nucleolar RNA, H/ACA box 2A)
- CNOT2 (CCR4-NOT transcription complex subunit 2)
- CCNT1 (cyclin T1)
- SNORA2B (small nucleolar RNA, H/ACA box 2B)
- LOC100507250 (uncharacterized LOC100507250)
- COL2A1 (collagen type II alpha 1 chain)
- BEST3 (bestrophin 3)
- RAB3IP (RAB3A interacting protein)
- TMEM106C (transmembrane protein 106C)
- SENP1 (SUMO specific peptidase 1)
- SNORA70G (small nucleolar RNA, H/ACA box 70G)
- VDR (vitamin D receptor)
- SLC48A1 (solute carrier family 48 member 1)
- INHBC (inhibin subunit beta C)
- RAPGEF3 (Rap guanine nucleotide exchange factor 3)
- HDAC7 (histone deacetylase 7)
- RAP1B (RAP1B, member of RAS oncogene family)
- MIR3913-1 (microRNA 3913-1)
- MIR3913-2 (microRNA 3913-2)
- INHBE (inhibin subunit beta E)
- ARHGAP9 (Rho GTPase activating protein 9)
- CCT2 (chaperonin containing TCP1 subunit 2)
- LRRC10 (leucine rich repeat containing 10)
- RPAP3 (RNA polymerase II associated protein 3)
- GLI1 (GLI family zinc finger 1)
- NUP107 (nucleoporin 107)
- MARS1 (methionyl-tRNA synthetase 1)
- LYZ (lysozyme)
- MBD6 (methyl-CpG binding domain protein 6)
- DDIT3 (DNA damage inducible transcript 3)
- YEATS4 (YEATS domain containing 4)
- DCTN2 (dynactin subunit 2)
- SLC35E3 (solute carrier family 35 member E3)
- FRS2 (fibroblast growth factor receptor substrate 2)
- ADIPOR2 (adiponectin receptor 2)
- MDM2 (MDM2 proto-oncogene)
- LOC100130075
- CPM (carboxypeptidase M)
- CACNA2D4 (calcium voltage-gated channel auxiliary subunit alpha2delta 4)
- LRTM2 (leucine rich repeat transmembrane protein 2)
- CYP27B1 (cytochrome P450 family 27 subfamily B member 1)
- PIP4K2C (phosphatidylinositol-5-phosphate 4-kinase type 2 gamma)
- METTL1 (methyltransferase 1, tRNA methylguanosine)
- DTX3 (deltex E3 ubiquitin ligase 3)
- MARCHF9 (membrane associated ring-CH-type finger 9)
- TSPAN31 (tetraspanin 31)
- AGAP2-AS1 (AGAP2 antisense RNA 1)
- AGAP2 (ArfGAP with GTPase domain, ankyrin repeat and PH domain 2)
- SLC26A10P (solute carrier family 26 member 10, pseudogene)
- CDK4 (cyclin dependent kinase 4)
- B4GALNT1 (beta-1,4-N-acetyl-galactosaminyltransferase 1)
- ARHGEF25 (Rho guanine nucleotide exchange factor 25)
- LOC728084
- R3HDM2 (R3H domain containing 2)
- KIF5A (kinesin family member 5A)
- OS9 (OS9 endoplasmic reticulum lectin)

Low copy number (5):
- CELA3B (chymotrypsin like elastase 3B)
- CELA3A (chymotrypsin like elastase 3A)
- OFD1 (OFD1 centriole and centriolar satellite protein)
- GPM6B (glycoprotein M6B)
- DMD (dystrophin)
